regulation of macroautophagy (GO:0016241)
Caenorhabditis elegans, WormEnrichr library GO Biological Process GeneRIF Predicted zscore

Set type: genes predicted for the term from their co-expression with genes already linked to it

Genes (200):
aakb-1 ags-3 ain-2 amph-1 apl-1 arrd-25 arx-6 asd-2 atf-6 attf-4 B0250.12 bam-2 bath-9 bed-2 C05E11.3 C16H3.3 C17H11.6 C35E7.4 cap-1 ced-10 ceh-20 ceh-6 cey-1 cnb-1 cnt-2
cst-1 ctn-1 cwn-2 daf-19 dct-1 ddr-2 dgn-1 dlg-1 dmd-6 dpy-27 dsh-1 EEED8.2 efn-2 egl-27 egl-30 egl-44 elt-3 elt-6 epc-1 epn-1 eri-12 F09C8.2 F11D5.1 F13E6.1 F18C5.10
F20C5.6 F26F12.3 F33E2.5 F33G12.6 F35D2.3 F38B7.3 F52G3.1 F53B3.5 F53C3.4 F54B11.5 F57A8.1 F57G12.1 F58D5.5 F59C12.3 faxc-1 fbxc-51 flcn-1 frm-7 ftt-2 gei-4 gid-2 gmeb-1 goa-1 ham-2 hif-1
his-71 hlb-1 hlh-30 hmg-1.2 hpk-1 hrpa-2 igcm-3 ina-1 inso-1 jmjd-3.1 K04B12.2 K09F5.6 K10C3.4 kal-1 klc-2 ldb-1 let-526 let-60 let-607 lgl-1 lin-17 lin-59 lin-66 lit-1 lrch-1
M01B2.10 M03D4.4 M163.1 madd-2 magu-2 mec-8 memo-1 mig-10 mig-13 mig-2 miz-1 mob-2 mps-2 ncam-1 ncx-3 nhr-25 nhr-32 nhr-4 nhr-46 nhr-49 nhr-64 nlr-1 nosr-1 nra-3 nsy-1
pat-9 pdcd-2 pes-4 pha-4 pkn-1 pmk-2 pmk-3 pptr-1 pqn-53 pros-1 ptp-1 ptp-3 puf-9 R02D5.1 R03H10.2 R04E5.8 R05G6.10 rab-11.1 rgl-1 rho-1 rig-1 sax-3 scd-1 sdn-1 sdpn-1
sek-1 skr-19 skr-21 sma-9 smp-1 somi-1 spc-1 sqst-1 sup-12 sup-37 syd-2 syd-9 syx-3 T09B4.5 T14B1.1 T19C3.4 T24B8.3 T28B8.1 T28F4.1 tag-196 tbx-2 tir-1 tlp-1 toca-1 tsp-17
ttbk-7 ttyh-1 unc-108 unc-115 unc-120 unc-129 unc-5 unc-62 unc-83 unc-84 vab-23 vab-3 vhp-1 W03G11.4 W04A8.4 W06H8.6 Y119C1B.10 Y43F8C.3 Y82E9BR.14 Y97E10AR.1 zag-1 ZC443.3 zfp-1 ZK484.3 ztf-13
